# mitochondrial DNA depletion syndrome 7

Organism: Xenopus tropicalis
Source: Alliance of Genome Resources disease annotations
Evidence codes: IEA electronic annotation

A mitochondrial DNA depletion syndrome that is characterized by progressive ataxia, hypotonia, hyporeflexia, athetosis and sensory impairment and has material basis in autosomal recessive homozygous or compound heterozygous mutation in the C10ORF2 gene, which encodes the twinkle and twinky proteins, on chromosome 10q24.

Associated genes (1):
- twnk (twinkle mtDNA helicase): implicated via orthology, IEA based on TWNK (Hsa), Twnk (Mmu)

Identifier: DOID:0080126
Synonyms: infantile onset spinocerebellar ataxia; IOSCA; mitochondrial DNA depletion syndrome 7 (hepatocerebral type); MITOCHONDRIAL HEPATOPATHY; MTDPS7; OHAHA syndrome
Parent terms: is a autosomal recessive cerebellar ataxia; is a Mitochondrial DNA Depletion Syndrome, Hepatocerebral Form, Autosomal Recessive
